# HAIR SHAPE

Organism: Homo sapiens
Source: Enrichr library GWAS Catalog 2025
Set type: genes mapped to variants associated with a trait
Resource: https://www.ebi.ac.uk/gwas

Genes (9):
PTK6 WNT10A ERRFI1 HOXC13 TCHHL1 FRAS1 SLC45A1 GATA3 TGFA
